Relations of Homo sapiens SH2B3 in curated interaction databases, through Pathway Commons

SH2B3 interacts with ABRAXAS2 (BioGRID) [PMID 30755420]; CD247 (HPRD) [PMID 10799879]; EGFR (IntAct/BioGRID) [PMID 16273093, 22973453]; ELAVL1 (BioGRID) [PMID 19322201]; ERBB2 (IntAct/BioGRID) [PMID 16273093, 22973453]; ERBB3 (IntAct/BioGRID) [PMID 16273093, 22973453]; ERBB4 (BioGRID) [PMID 22973453]; FANCA (IntAct) [PMID 31585087]; FLNA (BioGRID/HPRD) [PMID 11163396]; GRB2 (BioGRID/HPRD) [PMID 8649391]; HAVCR2 (IntAct) [PMID 26492563]; HOXA9 (IntAct) [PMID 31585087]; ILK (BioGRID) [PMID 22441983]; JAK2 (BioGRID) [PMID 36578217]; KIT (IntAct/BioGRID/HPRD) [PMID 11805142, 14612394, 18588518, 24728074]; LCK (BioGRID/HPRD) [PMID 10799879]; MET (IntAct/BioGRID) [PMID 24728074]; PLCG1 (BioGRID) [PMID 8649391]; RPL31 (IntAct) [PMID 31585087]; RPS13 (IntAct) [PMID 31585087]; TNS2 (IntAct/BioGRID) [PMID 25814554]; TOP3B (BioGRID) [PMID 35748872]; TSC22D4 (BioGRID) [PMID 33961781]; YWHAE (IntAct/BioGRID) [PMID 31980649]; YWHAZ (BioGRID) [PMID 36578217].
SH2B3 interacts with ZAP70 (HPRD) [PMID 9169414].